# Carbonic anhydrase inhibitor 16

Organism: Homo sapiens
Source: Probes & Drugs

Targets (6):
- CA2 (carbonic anhydrase 2): biochemical pActivity 8.66
- CA9 (carbonic anhydrase 9): biochemical pActivity 8.42
- CA12 (carbonic anhydrase 12): biochemical pActivity 9.28
- SCN2A (sodium voltage-gated channel alpha subunit 2): biochemical pActivity 4.8
- CA1 (carbonic anhydrase 1): biochemical pActivity 7.54
- PTGS2 (prostaglandin-endoperoxide synthase 2): biochemical pActivity 4.6
